# Epiretinal Membrane

Organism: Homo sapiens
Source: Enrichr library DisGeNET
Set type: genes associated with a disease
Resource: https://www.disgenet.org

Genes (41):
PPM1D TEK HGF SIGLEC7 FN1 EDNRB IGF1R WNK1 VEGFA IL2RB CUX1 MECP2 ANGPT1 MET KHSRP ABCB1 MAP1B SPARC PVR GFAP TNFRSF1B PTPRC NF2 SP1 THBS1
EDN1 HLA-A PML SYT1 NFKB1 TRNT1 RELA GORASP1 APLNR PTN NGF PLXDC1 IGFBP3 HCLS1 TM7SF2 PSIP1
